# ADH1A

Organism: Homo sapiens
Source: Harmonizome dataset Hub Proteins Protein-Protein Interactions
Set type: hub protein
Association: protein-hub protein associations from aggregated protein-protein interaction data
Measurement: association by data aggregation

alcohol dehydrogenase 1A (class I), alpha polypeptide. This gene encodes a member of the alcohol dehydrogenase family. The encoded protein is the alpha subunit of class I alcohol dehydrogenase, which consists of several homo- and heterodimers of alpha, beta and gamma subunits. Alcohol dehydrogenases catalyze the oxidation of alcohols to aldehydes. This gene is active in the liver in early fetal life but only weakly active in adult liver. This gene is found in a cluster with six additional alcohol dehydrogenase genes, including those encoding the beta and gamma subunits, on the long arm of chromosome 4. Mutations in this gene may contribute to variation in certain personality traits and substance dependence. [provided by RefSeq, Nov 2010] (NCBI Entrez Gene Database, 124)

Genes (80):
- COQ2 (coenzyme Q2, polyprenyltransferase)
- USP7 (ubiquitin specific peptidase 7)
- GLI2 (GLI family zinc finger 2)
- GLUD1 (glutamate dehydrogenase 1)
- MMP3 (matrix metallopeptidase 3)
- UBP1 (upstream binding protein 1)
- PDCD11 (programmed cell death 11)
- VTA1 (vesicle trafficking 1)
- FTH1 (ferritin heavy chain 1)
- RTN1 (reticulon 1)
- SNX3 (sorting nexin 3)
- UQCRB (ubiquinol-cytochrome c reductase binding protein)
- CYLD (CYLD lysine 63 deubiquitinase)
- TRMT44 (tRNA methyltransferase 44 homolog)
- DET1 (DET1 partner of COP1 E3 ubiquitin ligase)
- APEX2 (apurinic/apyrimidinic endodeoxyribonuclease 2)
- BTAF1 (B-TFIID TATA-box binding protein associated factor 1)
- YKT6 (YKT6 vesicular SNARE protein)
- MKS1 (MKS transition zone complex subunit 1)
- ADH1C (alcohol dehydrogenase 1C (class I), gamma polypeptide)
- OSGEP (O-sialoglycoprotein endopeptidase)
- TAF4 (TATA-box binding protein associated factor 4)
- MED7 (mediator complex subunit 7)
- KRT31 (keratin 31)
- GCN1 (GCN1 activator of EIF2AK4)
- NUP188 (nucleoporin 188)
- HMGB1 (high mobility group box 1)
- VTI1B (vesicle transport through interaction with t-SNAREs 1B)
- DEFA1 (defensin alpha 1)
- CCNK (cyclin K)
- SYS1 (SYS1 golgi trafficking protein)
- FAR1 (fatty acyl-CoA reductase 1)
- TXN2 (thioredoxin 2)
- GLRX3 (glutaredoxin 3)
- FUT2BP (fucosyltransferase 2B, pseudogene)
- KAT2A (lysine acetyltransferase 2A)
- TIMM50 (translocase of inner mitochondrial membrane 50)
- ALG12 (ALG12 alpha-1,6-mannosyltransferase)
- CHCHD4 (coiled-coil-helix-coiled-coil-helix domain containing 4)
- USE1 (unconventional SNARE in the ER 1)
- WIPI1 (WD repeat domain, phosphoinositide interacting 1)
- SAE1 (SUMO1 activating enzyme subunit 1)
- TRIP4 (thyroid hormone receptor interactor 4)
- BUB1B (BUB1 mitotic checkpoint serine/threonine kinase B)
- ANAPC5 (anaphase promoting complex subunit 5)
- ART5 (ADP-ribosyltransferase 5)
- BNIP1 (BCL2 interacting protein 1)
- INO80 (INO80 complex ATPase subunit)
- STX18 (syntaxin 18)
- RGP1 (RGP1 partner of RAB6A GEF complex)
- PRC1 (protein regulator of cytokinesis 1)
- AHSA2P (activator of HSP90 ATPase homolog 2, pseudogene)
- PLEKHB1 (pleckstrin homology domain containing B1)
- NDC1 (NDC1 transmembrane nucleoporin)
- FAU (FAU ubiquitin like and ribosomal protein S30 fusion)
- LSM4 (LSM4 homolog, U6 small nuclear RNA and mRNA degradation associated)
- CYTH1 (cytohesin 1)
- ICE2 (interactor of little elongation complex ELL subunit 2)
- ANKLE1 (ankyrin repeat and LEM domain containing 1)
- SIRT2 (sirtuin 2)
- ZNF787 (zinc finger protein 787)
- CDC6 (cell division cycle 6)
- TIMM8A (translocase of inner mitochondrial membrane 8A)
- ECM1 (extracellular matrix protein 1)
- MAML2 (mastermind like transcriptional coactivator 2)
- TAP2 (transporter 2, ATP binding cassette subfamily B member)
- FRS2 (fibroblast growth factor receptor substrate 2)
- ZNF410 (zinc finger protein 410)
- GPAA1 (glycosylphosphatidylinositol anchor attachment 1)
- PCSK2 (proprotein convertase subtilisin/kexin type 2)
- GPT2 (glutamic--pyruvic transaminase 2)
- NOB1 (NIN1 (RPN12) binding protein 1 homolog)
- RPL5 (ribosomal protein L5)
- TCIRG1 (T cell immune regulator 1, ATPase H+ transporting V0 subunit a3)
- TXN (thioredoxin)
- PKDCC (protein kinase domain containing, cytoplasmic)
- SLC13A4 (solute carrier family 13 member 4)
- RPA2 (replication protein A2)
- ARFIP2 (ARF interacting protein 2)
- HMGB2 (high mobility group box 2)

Link: http://www.ncbi.nlm.nih.gov/gene/124
